Organism: Homo sapiens
Source: Human Protein Atlas

Genes (19):
AHCY AHCYL1 AHCYL2 ALDH1L1 ALDH1L2 DHFR DHFR2 FPGS MAT1A MAT2A MAT2B MTHFD1 MTHFD1L MTHFD2 MTHFD2L SFXN1 SFXN3 SHMT1 SHMT2

Gene class: One-carbon metabolism
